Organism: Rattus norvegicus
Source: Gene Ontology annotations
Aspect: molecular function
Evidence codes: IDA direct assay; IEA electronic annotation; ISO sequence orthology

Genes annotated directly (3):
- Lig1: enables, IDA PMID:1730240; IEA; ISO
- Lig3: enables, IDA PMID:17412650; IEA; ISO
- Lig4: enables, IEA; ISO

GO term: DNA ligase activity
Catalysis of the formation of a phosphodiester bond between the 3'-hydroxyl group at the end of one DNA chain and the 5'-phosphate group at the end of another. This reaction requires an energy source such as ATP or NAD+.
Identifier: GO:0003909
Parent terms: is a ligase activity, forming phosphoric ester bonds; is a catalytic activity, acting on DNA
Child terms with annotated genes: DNA ligase (ATP) activity (3)
